Tuberculoid Leprosy
Homo sapiens, Harmonizome dataset DisGeNET Gene-Disease Associations

A leprosy that results in one erythematous large plaque with well-defined borders that are elevated and that slope down into an atrophic center. (Human Disease Ontology, DOID_1025)

Link: https://www.disgenet.org/browser/0/1/0/C0023351
Set type: disease
Association: gene-disease associations curated from genetic association studies
Measurement: genetic association by data aggregation from genome-wide association and other genetic association studies

Genes (32):
CASP1 CD40LG CDKN2A FLNB GEM HLA-DRB1 HMOX1 HP HSPD1 HSPE1 ICAM1 ICAM2 IL12RB2 IL17A IL18 KIR2DL1 KIR2DL3 KIR2DS2 KIR2DS3 KIR3DL1 NGF NGFR NXF1 S100A6 SEC14L2
TAP1 TAP2 TFRC TNF USO1 VCAM1 VDR
